FADD-related immunodeficiency
Homo sapiens, GenCC gene-disease validity submissions

Identifier: MONDO:0013408

Genes (1):
- FADD (Fas associated via death domain): limited (autosomal recessive, Ambry Genetics); strong (autosomal recessive, Labcorp Genetics (formerly Invitae)) PMID:11353862 PMID:21109225; supportive (autosomal recessive, Orphanet) PMID:21109225; strong (autosomal recessive, PanelApp Australia) PMID:21109225 PMID:25794656; 1 more
